GO term: protein localization to chromosome
Species: Saccharomyces cerevisiae S288C
Database: Gene Ontology annotations
Description: Any process in which a protein is transported to, or maintained at, a specific location on a chromosome.
Identifier: GO:0034502
Synonyms: protein localisation to chromosome
Parent terms: is a protein localization to organelle
Child terms with annotated genes: protein localization to nucleolar rDNA repeats (5); protein localization to chromosome, telomeric region (1); protein localization to chromatin (3); protein localization to chromosome, centromeric region (22); protein localization to condensed chromosome (12); protein localization to site of double-strand break (3)
Aspect: biological process
Evidence codes: IGI genetic interaction; IMP mutant phenotype

Genes annotated directly (2):
- TEL2 (Tel2p): involved in, IMP PMID:18334620
- YKU80 (ATP-dependent DNA helicase YKU80): involved in, IGI with SIR1 PMID:18716325

Further genes annotated to more specific terms (33):
- AME1 (Ame1p)
- BUB1 (protein kinase BUB1)
- CHL4 (Chl4p)
- CRM1 (exportin CRM1)
- CSE4 (centromeric DNA-binding histone H3-like protein CSE4)
- CSM1 (Csm1p)
- CTF19 (Ctf19p)
- CUS2 (U2 snRNP complex subunit CUS2)
- DAM1 (Dam1p)
- FIN1 (Fin1p)
- FOB1 (replication fork barrier binding protein FOB1)
- GLC7 (type 1 serine/threonine-protein phosphatase catalytic subunit GLC7)
- IML3 (Iml3p)
- LRS4 (Lrs4p)
- MCM21 (Mcm21p)
- MPS1 (serine/threonine/tyrosine protein kinase MPS1)
- MSC1 (double-strand break repair enhancer MSC1)
- MTW1 (MIND complex subunit MTW1)
- NDC80 (kinetochore-associated Ndc80 complex subunit NDC80)
- NUP53 (FG-nucleoporin NUP53)
- PLC1 (phosphatidylinositol phospholipase C)
- REC8 (Rec8p)
- RIF1 (DNA-binding protein RIF1)
- RPD3 (histone deacetylase RPD3)
- SCC2 (cohesin-loading factor complex subunit SCC2)
- SCM3 (Scm3p)
- SLK19 (Slk19p)
- SPC105 (kinetochore-microtubule binding complex subunit SPC105)
- SPO13 (Spo13p)
- STU1 (Stu1p)
- TFC3 (transcription factor TFIIIC subunit TFC3)
- TOF2 (Tof2p)
- ZIP1 (Zip1p)
